positive regulation of synaptic transmission, glutamatergic (GO:0051968)
Homo sapiens, miEAA, GO Annotations indirect mature

microRNAs (431):
hsa-let-7b-5p, hsa-let-7c-5p, hsa-let-7d-5p, hsa-let-7g-3p, hsa-miR-1-3p, hsa-miR-10a-5p, hsa-miR-1179, hsa-miR-1185-5p, hsa-miR-1199-5p, hsa-miR-122-5p, hsa-miR-1226-3p, hsa-miR-1228-3p, hsa-miR-1234-3p, hsa-miR-1237-3p, hsa-miR-1238-3p, hsa-miR-124-3p, hsa-miR-1245a, hsa-miR-1248, hsa-miR-1249-5p, hsa-miR-1251-3p, hsa-miR-125a-3p, hsa-miR-125b-5p, hsa-miR-126-3p, hsa-miR-1265, hsa-miR-1272,
hsa-miR-1273h-5p, hsa-miR-1276, hsa-miR-1277-5p, hsa-miR-1279, hsa-miR-128-1-5p, hsa-miR-128-2-5p, hsa-miR-128-3p, hsa-miR-129-1-3p, hsa-miR-129-2-3p, hsa-miR-1295b-5p, hsa-miR-1303, hsa-miR-1304-3p, hsa-miR-130b-5p, hsa-miR-132-5p, hsa-miR-136-5p, hsa-miR-138-5p, hsa-miR-140-3p, hsa-miR-143-5p, hsa-miR-1470, hsa-miR-148a-5p, hsa-miR-149-3p, hsa-miR-1537-5p, hsa-miR-155-5p, hsa-miR-15b-3p, hsa-miR-16-5p,
hsa-miR-1827, hsa-miR-190a-3p, hsa-miR-1911-3p, hsa-miR-1912-3p, hsa-miR-1914-3p, hsa-miR-192-3p, hsa-miR-193b-5p, hsa-miR-196a-5p, hsa-miR-197-3p, hsa-miR-200b-3p, hsa-miR-200c-3p, hsa-miR-203b-3p, hsa-miR-204-5p, hsa-miR-205-3p, hsa-miR-206, hsa-miR-21-5p, hsa-miR-211-5p, hsa-miR-2114-3p, hsa-miR-2116-3p, hsa-miR-2117, hsa-miR-214-5p, hsa-miR-216a-5p, hsa-miR-216b-3p, hsa-miR-216b-5p, hsa-miR-223-3p,
hsa-miR-223-5p, hsa-miR-224-5p, hsa-miR-2355-5p, hsa-miR-23b-3p, hsa-miR-24-3p, hsa-miR-25-3p, hsa-miR-2681-3p, hsa-miR-26b-3p, hsa-miR-26b-5p, hsa-miR-297, hsa-miR-299-3p, hsa-miR-302a-5p, hsa-miR-30b-3p, hsa-miR-30b-5p, hsa-miR-30c-1-3p, hsa-miR-30c-2-3p, hsa-miR-31-3p, hsa-miR-3120-5p, hsa-miR-3123, hsa-miR-3124-3p, hsa-miR-3130-5p, hsa-miR-3140-5p, hsa-miR-3150b-3p, hsa-miR-3154, hsa-miR-3158-3p,
hsa-miR-3160-5p, hsa-miR-3161, hsa-miR-3163, hsa-miR-3173-3p, hsa-miR-3179, hsa-miR-3180-5p, hsa-miR-3182, hsa-miR-3183, hsa-miR-3184-3p, hsa-miR-3184-5p, hsa-miR-3187-3p, hsa-miR-3190-3p, hsa-miR-329-3p, hsa-miR-335-5p, hsa-miR-34a-5p, hsa-miR-34b-3p, hsa-miR-34c-5p, hsa-miR-3614-3p, hsa-miR-3614-5p, hsa-miR-3615, hsa-miR-362-3p, hsa-miR-363-5p, hsa-miR-3650, hsa-miR-3659, hsa-miR-3663-5p,
hsa-miR-3664-3p, hsa-miR-3665, hsa-miR-3679-3p, hsa-miR-3679-5p, hsa-miR-3682-3p, hsa-miR-3688-5p, hsa-miR-3689a-3p, hsa-miR-3689b-3p, hsa-miR-3689c, hsa-miR-3689d, hsa-miR-3690, hsa-miR-3691-3p, hsa-miR-3691-5p, hsa-miR-371a-5p, hsa-miR-371b-5p, hsa-miR-372-5p, hsa-miR-373-5p, hsa-miR-376b-5p, hsa-miR-376c-5p, hsa-miR-378a-3p, hsa-miR-378a-5p, hsa-miR-378b, hsa-miR-378c, hsa-miR-378d, hsa-miR-378e,
hsa-miR-378f, hsa-miR-378h, hsa-miR-378i, hsa-miR-382-3p, hsa-miR-382-5p, hsa-miR-3913-3p, hsa-miR-3914, hsa-miR-3915, hsa-miR-3924, hsa-miR-3925-5p, hsa-miR-3928-3p, hsa-miR-3929, hsa-miR-3938, hsa-miR-3941, hsa-miR-411-5p, hsa-miR-422a, hsa-miR-423-5p, hsa-miR-4252, hsa-miR-4254, hsa-miR-4257, hsa-miR-4258, hsa-miR-4267, hsa-miR-4273, hsa-miR-4279, hsa-miR-429,
hsa-miR-4297, hsa-miR-4303, hsa-miR-4320, hsa-miR-4433a-3p, hsa-miR-4434, hsa-miR-4435, hsa-miR-4438, hsa-miR-4446-3p, hsa-miR-4452, hsa-miR-4469, hsa-miR-4478, hsa-miR-4482-5p, hsa-miR-4491, hsa-miR-449a, hsa-miR-449b-5p, hsa-miR-4510, hsa-miR-4514, hsa-miR-4516, hsa-miR-4539, hsa-miR-4633-5p, hsa-miR-4635, hsa-miR-4649-3p, hsa-miR-4652-3p, hsa-miR-4657, hsa-miR-4658,
hsa-miR-466, hsa-miR-4665-3p, hsa-miR-4667-3p, hsa-miR-4670-5p, hsa-miR-4672, hsa-miR-4680-3p, hsa-miR-4680-5p, hsa-miR-4685-5p, hsa-miR-4688, hsa-miR-4689, hsa-miR-4691-5p, hsa-miR-4692, hsa-miR-4695-5p, hsa-miR-4697-3p, hsa-miR-4701-5p, hsa-miR-4705, hsa-miR-4710, hsa-miR-4711-3p, hsa-miR-4716-3p, hsa-miR-4722-5p, hsa-miR-4723-3p, hsa-miR-4723-5p, hsa-miR-4728-5p, hsa-miR-4736, hsa-miR-4743-3p,
hsa-miR-4743-5p, hsa-miR-4752, hsa-miR-4753-3p, hsa-miR-4755-3p, hsa-miR-4755-5p, hsa-miR-4762-3p, hsa-miR-4766-5p, hsa-miR-4768-3p, hsa-miR-4768-5p, hsa-miR-4769-3p, hsa-miR-4779, hsa-miR-4784, hsa-miR-4786-3p, hsa-miR-4786-5p, hsa-miR-483-3p, hsa-miR-483-5p, hsa-miR-485-5p, hsa-miR-495-3p, hsa-miR-495-5p, hsa-miR-498-5p, hsa-miR-5006-3p, hsa-miR-500a-5p, hsa-miR-500b-3p, hsa-miR-501-5p, hsa-miR-5010-3p,
hsa-miR-5011-5p, hsa-miR-504-5p, hsa-miR-5088-5p, hsa-miR-510-5p, hsa-miR-511-3p, hsa-miR-512-5p, hsa-miR-515-5p, hsa-miR-517a-3p, hsa-miR-517c-3p, hsa-miR-5187-3p, hsa-miR-5189-3p, hsa-miR-5189-5p, hsa-miR-518a-5p, hsa-miR-5193, hsa-miR-5194, hsa-miR-5196-3p, hsa-miR-519d-5p, hsa-miR-519e-5p, hsa-miR-520a-5p, hsa-miR-520d-5p, hsa-miR-524-5p, hsa-miR-525-5p, hsa-miR-526b-5p, hsa-miR-532-3p, hsa-miR-532-5p,
hsa-miR-548ac, hsa-miR-548as-3p, hsa-miR-548au-3p, hsa-miR-548bb-3p, hsa-miR-548c-3p, hsa-miR-548d-3p, hsa-miR-548h-3p, hsa-miR-548s, hsa-miR-548z, hsa-miR-552-3p, hsa-miR-5580-3p, hsa-miR-5581-5p, hsa-miR-5585-3p, hsa-miR-5586-3p, hsa-miR-5589-3p, hsa-miR-567, hsa-miR-5690, hsa-miR-5693, hsa-miR-5698, hsa-miR-5699-5p, hsa-miR-5703, hsa-miR-574-5p, hsa-miR-578, hsa-miR-580-5p, hsa-miR-583,
hsa-miR-588, hsa-miR-599, hsa-miR-603, hsa-miR-6077, hsa-miR-6124, hsa-miR-6127, hsa-miR-6129, hsa-miR-6130, hsa-miR-6131, hsa-miR-6133, hsa-miR-6134, hsa-miR-615-5p, hsa-miR-616-5p, hsa-miR-618, hsa-miR-623, hsa-miR-627-3p, hsa-miR-640, hsa-miR-6499-3p, hsa-miR-6500-3p, hsa-miR-6502-3p, hsa-miR-6504-3p, hsa-miR-6513-3p, hsa-miR-6514-3p, hsa-miR-6515-3p, hsa-miR-652-3p,
hsa-miR-657, hsa-miR-660-3p, hsa-miR-665, hsa-miR-670-3p, hsa-miR-6729-3p, hsa-miR-6731-5p, hsa-miR-6732-5p, hsa-miR-6734-5p, hsa-miR-6738-5p, hsa-miR-6740-3p, hsa-miR-6740-5p, hsa-miR-6743-5p, hsa-miR-6745, hsa-miR-6747-5p, hsa-miR-6749-3p, hsa-miR-6751-3p, hsa-miR-6752-5p, hsa-miR-6758-3p, hsa-miR-6760-5p, hsa-miR-6766-3p, hsa-miR-6769b-3p, hsa-miR-6770-5p, hsa-miR-6779-5p, hsa-miR-6780a-5p, hsa-miR-6781-5p,
hsa-miR-6785-5p, hsa-miR-6788-5p, hsa-miR-6790-3p, hsa-miR-6790-5p, hsa-miR-6792-3p, hsa-miR-6794-5p, hsa-miR-6795-3p, hsa-miR-6797-5p, hsa-miR-6798-5p, hsa-miR-6800-3p, hsa-miR-6804-5p, hsa-miR-6806-5p, hsa-miR-6807-5p, hsa-miR-6808-5p, hsa-miR-6809-3p, hsa-miR-6811-3p, hsa-miR-6817-3p, hsa-miR-6818-5p, hsa-miR-6821-3p, hsa-miR-6825-5p, hsa-miR-6832-3p, hsa-miR-6832-5p, hsa-miR-6833-3p, hsa-miR-6837-5p, hsa-miR-6840-3p,
hsa-miR-6842-5p, hsa-miR-6843-3p, hsa-miR-6845-3p, hsa-miR-6848-3p, hsa-miR-6849-3p, hsa-miR-6851-5p, hsa-miR-6858-3p, hsa-miR-6858-5p, hsa-miR-6867-5p, hsa-miR-6868-3p, hsa-miR-6870-5p, hsa-miR-6873-3p, hsa-miR-6883-5p, hsa-miR-6884-5p, hsa-miR-6886-3p, hsa-miR-6887-3p, hsa-miR-6888-3p, hsa-miR-6890-5p, hsa-miR-6891-5p, hsa-miR-6893-5p, hsa-miR-6894-3p, hsa-miR-6895-3p, hsa-miR-7-5p, hsa-miR-7106-5p, hsa-miR-7107-5p,
hsa-miR-7108-3p, hsa-miR-7109-3p, hsa-miR-7110-3p, hsa-miR-7110-5p, hsa-miR-7111-5p, hsa-miR-7113-5p, hsa-miR-7114-5p, hsa-miR-7151-3p, hsa-miR-7156-5p, hsa-miR-7158-3p, hsa-miR-7160-5p, hsa-miR-744-3p, hsa-miR-7515, hsa-miR-765, hsa-miR-766-5p, hsa-miR-769-5p, hsa-miR-7704, hsa-miR-7855-5p, hsa-miR-8056, hsa-miR-8079, hsa-miR-8080, hsa-miR-8085, hsa-miR-8485, hsa-miR-873-5p, hsa-miR-887-5p,
hsa-miR-891a-3p, hsa-miR-92b-5p, hsa-miR-935, hsa-miR-940, hsa-miR-95-5p, hsa-miR-98-5p
